Mycobacterium Infections, Nontuberculous
Homo sapiens, DisGeNET, all sources

UMLS: C0026919
Class: Disease or Syndrome

Score 0.3 or more (1):
IFNGR1

Score below 0.1, mostly text-mined (6):
- IFNG (interferon gamma)
- IL12B (interleukin 12B)
- MT1JP (metallothionein 1J, pseudogene)
- STAT4 (signal transducer and activator of transcription 4)
- IKBKG (inhibitor of nuclear factor kappa B kinase regulatory subunit gamma)
- NCAPG2 (non-SMC condensin II complex subunit G2)
